Organism: Homo sapiens
Source: Probes & Drugs

Targets (6):
- ALDH1A1 (aldehyde dehydrogenase 1 family member A1): biochemical pActivity 4.4
- KDM4E (lysine demethylase 4E): biochemical pActivity 4.45
- UTP25 (UTP25 small subunit processome component): inhibitor
- THRB (thyroid hormone receptor beta): biochemical pActivity 4.5
- GSR (glutathione-disulfide reductase): inhibitor
- FFP: biochemical pActivity 4.25

Compound: L-Cysteinesulfinic Acid
